Organism: Mus musculus
Source: miEAA, GO Annotations indirect mature

microRNAs (119):
mmu-let-7b-5p, mmu-let-7e-5p, mmu-miR-100-5p, mmu-miR-1198-5p, mmu-miR-1199-5p, mmu-miR-122-5p, mmu-miR-124-3p, mmu-miR-126a-5p, mmu-miR-129-1-3p, mmu-miR-129-2-3p, mmu-miR-129-5p, mmu-miR-130a-3p, mmu-miR-130b-3p, mmu-miR-132-3p, mmu-miR-136-5p, mmu-miR-143-5p, mmu-miR-148a-3p, mmu-miR-148b-3p, mmu-miR-149-5p, mmu-miR-150-5p, mmu-miR-152-3p, mmu-miR-155-5p, mmu-miR-15a-5p, mmu-miR-15b-5p, mmu-miR-16-5p,
mmu-miR-17-5p, mmu-miR-181a-5p, mmu-miR-185-5p, mmu-miR-1907, mmu-miR-1912-3p, mmu-miR-195a-5p, mmu-miR-1968-5p, mmu-miR-19b-3p, mmu-miR-1b-5p, mmu-miR-200a-3p, mmu-miR-203-3p, mmu-miR-203-5p, mmu-miR-210-3p, mmu-miR-212-3p, mmu-miR-223-3p, mmu-miR-24-3p, mmu-miR-26a-5p, mmu-miR-297a-5p, mmu-miR-298-5p, mmu-miR-29a-3p, mmu-miR-29b-3p, mmu-miR-301a-3p, mmu-miR-301b-3p, mmu-miR-3064-3p, mmu-miR-3067-5p,
mmu-miR-3071-5p, mmu-miR-3076-3p, mmu-miR-3078-5p, mmu-miR-3082-5p, mmu-miR-3093-5p, mmu-miR-3098-5p, mmu-miR-30e-5p, mmu-miR-31-5p, mmu-miR-3101-5p, mmu-miR-3102-3p, mmu-miR-3102-5p, mmu-miR-322-5p, mmu-miR-324-3p, mmu-miR-324-5p, mmu-miR-329-3p, mmu-miR-340-5p, mmu-miR-342-3p, mmu-miR-343, mmu-miR-344b-3p, mmu-miR-344d-3p, mmu-miR-344e-3p, mmu-miR-3470b, mmu-miR-34b-5p, mmu-miR-362-3p, mmu-miR-362-5p,
mmu-miR-374b-5p, mmu-miR-376b-3p, mmu-miR-377-3p, mmu-miR-381-3p, mmu-miR-410-3p, mmu-miR-425-5p, mmu-miR-434-3p, mmu-miR-465a-5p, mmu-miR-465b-5p, mmu-miR-465c-5p, mmu-miR-466b-3p, mmu-miR-466c-3p, mmu-miR-466d-5p, mmu-miR-466f-3p, mmu-miR-466i-5p, mmu-miR-466k, mmu-miR-466l-5p, mmu-miR-466m-3p, mmu-miR-466o-3p, mmu-miR-466p-3p, mmu-miR-489-3p, mmu-miR-497a-5p, mmu-miR-5101, mmu-miR-5107-5p, mmu-miR-539-3p,
mmu-miR-541-5p, mmu-miR-669a-3-3p, mmu-miR-669a-3p, mmu-miR-669f-3p, mmu-miR-669o-3p, mmu-miR-680, mmu-miR-690, mmu-miR-694, mmu-miR-703, mmu-miR-709, mmu-miR-721, mmu-miR-743a-3p, mmu-miR-743b-3p, mmu-miR-758-3p, mmu-miR-7b-5p, mmu-miR-871-3p, mmu-miR-9-5p, mmu-miR-99a-5p, mmu-miR-99b-5p

microRNA set: skin development (GO:0043588)
